GO term: fumarate hydratase activity
Species: Aspergillus nidulans FGSC A4
Database: Gene Ontology annotations
Description: Catalysis of the reaction: (S)-malate = fumarate + H2O.
Identifier: GO:0004333
Parent terms: is a hydro-lyase activity
Aspect: molecular function
Evidence codes: IBA biological aspect of ancestor; IEA electronic annotation

Genes annotated directly (1):
- ANIA_08707 (fumarase FUM1): enables, IBA; IEA
